Platelet-derived growth factor A (PDGFA)
Therapeutic Target Database, clinical trial target

Gene: PDGFA
Synonyms: Platelet-derived growth factor subunit A; Platelet-derived growth factor alpha polypeptide; Platelet-derived growth factor A chain; Platelet derived growth factor; PDGF1; PDGF-1; PDGF subunit A; PDGF; C-SIS oncogene
Class: Growth factor
Function: Potent mitogen for cells of mesenchymal origin. Required for normal lung alveolar septum formation during embryogenesis, normal development of the gastrointestinal tract, normal development of Leydig cells and spermatogenesis. Required for normal oligodendrocyte development and normal myelination in the spinal cord and cerebellum. Plays an important role in wound healing. Signaling is modulated by the formation of heterodimers with PDGFB. Growth factor that plays an essential role in the regulation of embryonic development, cell proliferation, cell migration, survival and chemotaxis.

Drugs by highest clinical status
Phase 3: Squalamine (inhibitor)
